M3R
Caenorhabditis elegans, WormBase anatomy annotations

Pharyngeal sensory-motorneurons

Identifier: WBbt:0004469
Parent terms: is a M3 neuron

Genes expressed here (27):
- acc-1 (Acetylcholine-gated chloride channel subunit acc-1;Ligand-gated ion channel 50): WBPaper00049020 | enriched, WBPaper00061651
- aqp-5 (AQuaPorin or aquaglyceroporin related): WBPaper00060815 | enriched, WBPaper00061651
- ceh-2 (Homeobox protein ceh-2): WBPaper00005973; WBPaper00060123 | enriched, WBPaper00061651
- ceh-34 (Homeobox protein ceh-34): WBPaper00037049; WBPaper00060123 | enriched, WBPaper00061651
- cysl-1 (Cysteine synthase 1): WBPaper00040881
- eat-4 (Major facilitator superfamily (MFS) profile domain-containing protein;putative vesicular glutamate transporter eat-4): WBPaper00003349; WBPaper00044482 | enriched, WBPaper00061651
- egl-36 (Potassium voltage-gated channel protein egl-36): WBPaper00002851 | enriched, WBPaper00061651
- exc-7 (RRM domain-containing protein): WBPaper00058767 | enriched, WBPaper00061651
- flp-13 (SPSAVPLIRF-amide): WBPaper00024197; WBPaper00030839 | enriched, WBPaper00061651
- flp-18 (SVPGVLRF-amide 3): WBPaper00006174 | uncertain, WBPaper00024197
- glr-8 (Ionotropic glutamate receptor L-glutamate and glycine-binding domain-containing protein): WBPaper00004567
- inx-3 (Innexin-3): WBPaper00034741
- lgc-38 (Gamma-aminobutyric acid receptor subunit beta): WBPaper00050266
- lin-41 (Protein lin-41): WBPaper00061922
- mnm-2 (Zinc finger protein mnm-2): WBPaper00031067
- nhr-239 (Nuclear receptor domain-containing protein): uncertain, WBPaper00041200
- nlp-3 (Neuropeptide-Like Protein): WBPaper00004975
- npr-1 (Neuropeptide receptor npr-1): WBPaper00005512
- npr-19 (G-protein coupled receptors family 1 profile domain-containing protein): WBPaper00050753
- pnc-1 (nicotinamidase): WBPaper00045161
- qui-1 (Protein qui-1): uncertain, WBPaper00062520
- rig-5 (Ig-like domain-containing protein): uncertain, WBPaper00033047
- rig-6 (Contactin rig-6): WBPaper00041705
- sng-1 (Synaptogyrin homolog 1): WBPaper00039786 | enriched, WBPaper00061651
- syg-1 (Ig-like domain-containing protein;Synaptogenesis protein syg-1): uncertain, WBPaper00033047
- unc-47 (Vesicular GABA transporter): WBPaper00050266
- unc-7 (Innexin;Innexin unc-7): WBPaper00047129

Genes expressed here: WBPaper00060123 (14):
ceh-100, ceh-21, ceh-30, ceh-38, ceh-39, ceh-41, ceh-44, ceh-48, ceh-54, ceh-58, ceh-74, ceh-82, ceh-88, ceh-89

Genes expressed here: enriched, WBPaper00061651 (66):
aly-3, aqp-2, ast-1, B0228.7, C15H9.9, C37C3.12, C50C3.5, C54D10.5, C54E4.4, cfz-2, ctc-3, degt-1, DH11.5, dhrr-1, eat-6, exc-9, eya-1, F13H10.6, F19C6.4, F19C7.8, F28C6.5, F28F5.4, F32D1.3, F42C5.9, F48A9.2,
F54E4.3, F56C4.1, flp-4, flp-5, H10D18.5, H11E01.3, hil-7, hmp-2, kin-36, lec-3, lgc-47, lntl-1, mig-10, nab-1, ND6, ndfl-4, nhr-136, nlp-10, nlp-59, nlp-68, npr-6, nssp-35, nssp-41, pqn-36, ptrg-1,
pugs-6, ras-1, rig-3, rplp-0, ser-7, srsy-2, ssp-28, T07C4.3, tass-1, ttr-44, ugt-50, unc-41, vamp-8, Y116F11A.6, Y53G8AL.4, Y55B1BR.6
